# tRNA methyltransferase activity

Organism: Schizosaccharomyces pombe
Source: Gene Ontology annotations
Aspect: molecular function
Evidence codes: IBA biological aspect of ancestor; IEA electronic annotation; ISO sequence orthology

Catalysis of the transfer of a methyl group from a donor to a nucleoside residue in a tRNA molecule. The methyl group can be transfered to the nucleobase or to the ribose group of the nucleoside.

Genes annotated directly (6):
- tyw3 (wybutosine biosynthesis protein Tyw3): enables, ISO
- trm7 (tRNA 2'-O-ribose methyltransferase): enables, IEA
- trm5 (tRNA (guanine) methyltransferase Trm5): enables, IBA
- trm12 (tRNA 4-demethylwyosine alpha-amino-alpha-carboxypropyltransferase Trm12): enables, IBA
- ppm2 (tRNA methyltransferase Ppm2): enables, ISO
- trm9 (tRNA (uridine) methyltransferase trm9): enables, IEA

Further genes annotated to more specific terms (14):
pmt1, trm1, trm10, trm11, trm13, trm140, trm141, trm2, trm401, trm402, trm44, trm6, trm61, trm8

Identifier: GO:0008175
Parent terms: is a RNA methyltransferase activity; is a catalytic activity, acting on a tRNA
Child terms with annotated genes: tRNA (uridine) methyltransferase activity (3); tRNA (guanine) methyltransferase activity (6); tRNA (adenine) methyltransferase activity (3); tRNA (cytidine) methyltransferase activity (7)
